SNU1105
Homo sapiens, Harmonizome dataset DepMap CRISPR Gene Dependency

cell line derived from central_nervous_system (Cancer Cell Line Encyclopedia)

Link: https://depmap.org/portal/cell_line/ACH-000368
Set type: cell line
Association: gene-cell line associations by sensitivity of cell line to gene knockdown
Measurement: relative cell proliferation

Genes (542):
CDC50B NR1I2 KRTAP19-5 MAGEC2 METTL25 CENPB ST6GALNAC1 PAPSS1 CYP2U1 ZNF540 SLC4A10 OR4F6 FBXO45 SETD3 SNRPN H1-8 ST6GALNAC2 FOXQ1 MSN RMND5B ZBTB21 CPZ OR1N2 OTOP3 IFIT2
MS4A4A NRN1 STOX1 RBP4 ZDHHC3 MYDGF HPGDS GJB5 PEX11A TRIM32 CTTNBP2NL CFAP70 CADM3 ASAP3 OAS2 CNIH1 SEC24B DOK2 PODNL1 SAFB2 APOA5 GH2 ATG16L1 KIF1B CARD14
CFHR2 LHX4 ANXA4 MYADM NUMBL FERD3L CAMKMT CNTNAP5 IL23A SLC22A13 NRG2 OPN4 PPP1R3D ABCB10 THUMPD3 GLCE CAV2 RNH1 CHRNA3 OTUD7B TACR2 NEDD4 RNFT2 IKBIP TNIP2
TCL1B ESCO1 KRT23 SIGLEC7 CBY1 ATAD2 TMPRSS9 C10orf62 TUBB4A EXOC6B SLC39A9 OR13J1 SH2D4A PHF11 KLHL13 MUC17 SLC25A29 WDR27 KRTAP4-6 RTBDN ZNF385B CGAS ACKR3 SEMA5A EDARADD
FYB2 CRAT LAG3 ASPNAT LARP6 GABARAP SS18L1 PNPLA7 BRPF3 DRD3 NIPA1 ANOS1 ZNF318 AFAP1L1 THBD EPB41L2 TAS2R14 LRRTM1 PTPRB ZC3H14 DEFB127 GCSAML ARHGAP9 CHADL STS
CD58 PRDX1 TRAM2 OR9G4 ZNF530 MAP3K20 MYH13 RNF39 SLC26A1 PCYOX1 WDR47 GMCL1 SLC39A13 CLEC4G QPCT TSPYL6 TRAF6 NEU3 PLEKHM3 LPO KIT MAPK15 VAX2 FKTN RPS6KA3
BCAN GALNTL6 NDST1 PMP2 TNFAIP8 MACROH2A1 REEP1 MKX ZNF345 ABHD13 FGFR3 CD5 LRRC8B VRTN RUNX2 NRXN2 SPATS1 TSPAN12 RNF26 P2RX7 CLRN2 RBM46 OR1N1 SMIM18 TMEM74B
TGFBR3L PLPP2 GZF1 ATF6B RIT1 CIMIP6 KLHL21 MYBPC2 IL22RA1 TKFC CORO7 LORICRIN BMP2K TNIK HOXB9 SCGB2A1 TMC8 C15orf40 ZSCAN20 COL10A1 OR2W3 UBTD2 NXPE4 NR2C1 FAM89B
P4HB CDKL1 PDLIM2 TMEM43 AKAP8L GPR75 SURF4 RASGEF1C JARID2 LRRK2 FHIT SLC16A11 EXT2 POPDC1 ACP2 ELOVL1 MOGS UGGT2 DYNC2H1 SLC45A2 FRG1 CD1C CACNA2D1 ABAT WTIP
CLEC3B ST6GALNAC6 RASL11B RD3 C4orf51 ATP7A REST HERC2 L3HYPDH SLC7A8 RNF135 CYP2J2 BEST4 FAM169A ING2 IFIH1 GIGYF1 GSTM4 PPP3R1 COL14A1 SP140 ATP9B RHOJ LCMT2 CD69
TNRC6A MARCHF4 TNFRSF13C NUDT17 CD3G FGFR1 ALKBH3 PCDHA4 ENDOG SLFNL1 ZNF567 CIROZ SMIM7 ZNF75D OR5W2 RCAN3 CATSPER1 OR8K5 TRAF7 LYPD6 NUDT10 NINL H2AC21 CAMTA1 CD36
JUN GPS2 PNPLA6 EID1 RAB11A ARMH1 OR1Q1 WDPCP GRID1 P3H1 PRLR FAM117A THAP7 JOSD1 NUDT12 CPD TENT5A PUDP KL ATOH7 SETD5 PAFAH1B3 SLC31A2 TMPRSS2 RABL2A
TMEM234 PCDHA3 SWI5 SNAI2 SLC25A24 H3C6 BTN3A1 C11orf68 CATSPER2 ABHD3 F9 SLC25A27 NUDT16L1 ITIH6 KHDRBS2 ELAPOR1 ETNPPL CTSO PGM1 FAM53A HILPDA ALDH8A1 SPACA1 LMNB1 NHS
CHN2 PLXNB2 NR0B1 PCDHA6 CCDC166 FOXB2 CST6 FREM3 H2BC26 CD48 ESM1 PPP1R16B TRAK1 LMNA PLPPR5 TDP1 ZPBP CERCAM EXT1 REPIN1 HOXA4 PCDHAC2 NXPH1 PHF13 SULT6B1
SEC24A TTC19 ZDHHC17 ANO4 SLC35B2 CUTA ART3 PLEC ADGRB1 FGFRL1 KRTAP19-1 HSD11B2 ARPC5 MAT1A CYP27B1 PLCH1 TMEM81 GALNT3 DIRAS1 CYBA HGFAC ASB11 TRIM2 AIF1 POU3F3
GGA3 HLA-DOB RNF215 HBM H4C3 TMPRSS4 ADAM7 MAGEA12 PAQR8 ZNF283 MSH2 IL12RB2 FPR2 RBM12B CELF4 OR6C2 TCF23 TRIM10 CAVIN4 TDRD5 SP3 CYP1B1 STAG1 DCTD TAC4
CSTB RASGRP1 FOXP1 ITGA7 OR2T35 FZD2 CEP70 ADCK5 PAK4 GOLGA1 MAP7 TET3 RAPGEF2 INAFM1 MYBL1 TRIP11 NDST2 ZNF670 KCNMA1 TMEM165 LTN1 GGCX TEX55 CYP26C1 DMXL2
SLC25A17 L3MBTL1 PPIAL4G ZNF791 ACTN2 EPC2 METTL2A RNF14 GLI3 PLSCR3 VAMP4 WFDC10B IGFN1 ZNF354B GARIN1A SLAIN2 VCL ZNF687 PCDHA13 COCH GAS1 IL7R PLAAT5 INO80E FLNC
MSRA HYI ZNF776 KMT2E HEXA ASPH GPR45 GPR135 ANP32E CLDN20 ECHDC2 TMEM14A DENND2C TRIM49D1 SLC25A37 MIA3 FLYWCH1 KBTBD7 CCDC148 OTUD7A OR10R2 ZNF705B ST6GAL2 SMAD1 ZNF624
NOS3 CRTAC1 ANKRD33 B9D2 MGST2 APOH E2F1 PDK2 TMEM254 NFE2L2 VTI1B CXCL16 HCST FAM76A AK3 TBXT LAD1 LIME1 CLCN5 C5orf46 MEP1A ZNF79 CHRNE NKX2-4 SATL1
REV3L CEACAM5 EDEM1 ZRANB2 PHF20L1 SDF2L1 RGS14 HAGHL STON2 PRPSAP1 H3C4 NR2C2 CFHR3 ITPR3 SOS1 FZD1 CAST SDC2 PDS5A OR4C13 ZNF607 CCDC170 TEX36 TMEM196 AKIRIN1
H3-3B BCKDHB SCAF11 AGRP IRF9 EPS8L3 IL31 GNAO1 ICAM5 CHST12 RUSC1 ABHD17A KRT75 FBXO21 OR56B1 TNFSF13 TMEM151A
